# mmu-miR-7212-3p

Organism: Mus musculus
Source: DIANA-TarBase v9

Targets supported by HITS-CLIP (15):
Abl2 Ap2m1 Bpnt2 Cdk5r1 Ddx39a Dstyk Gimap7 Hk2 Lmtk2 Npepps Rbl1 Sdc1 Stk4 Vangl1 Zbtb20
